# telomere maintenance via recombination

Organism: Homo sapiens
Source: Harmonizome dataset GO Biological Process Annotations 2025
Set type: biological process
Association: gene-biological process associations from curated gene annotations
Measurement: association by literature curation

Any recombinational process that contributes to the maintenance of proper telomeric length. (Gene Ontology, GO_0000722)

Genes (11):
ERCC1 ERCC4 NSMCE2 RAD50 RAD51 RAD51D SMC5 SMC6 TEP1 TERT XRCC3

Link: http://amigo.geneontology.org/amigo/term/GO:0000722
